# autosomal recessive intellectual developmental disorder 39

Organism: Xenopus laevis
Source: Alliance of Genome Resources disease annotations
Evidence codes: IEA electronic annotation

An autosomal recessive intellectual developmental disorder that has material basis in homozygous mutation in the TTI2 gene on chromosome 8p12.

Associated genes (1):
- tti2.L (TELO2 interacting protein 2 L homeolog): implicated via orthology, IEA based on TTI2 (Hsa)

Identifier: DOID:0081204
Synonyms: Mental Retardation, Autosomal Recessive 39; MRT39; SEVERE INTELLECTUAL DISABILITY-SHORT STATURE-BEHAVIORAL ABNORMALITIES-FACIAL DYSMORPHISM SYNDROME; TTI2-RELATED CONDITION
Parent terms: is a autosomal recessive intellectual developmental disorder
